Uterus-ciliated epithelial cell
Homo sapiens, Harmonizome dataset Tabula Sapiens Gene-Cell Associations

ciliated epithelial cell from uterus associated with CL_0000067 (Tabula Sapiens)

Set type: cell type
Association: gene-cell type associations by differential expression of gene across cell types
Measurement: gene expression by RNA-seq

Genes (100):
- CDC20B (cell division cycle 20B)
- DNAJB13 (DnaJ heat shock protein family (Hsp40) member B13)
- CCNA1 (cyclin A1)
- TPPP3 (tubulin polymerization promoting protein family member 3)
- SCGB1D4 (secretoglobin family 1D member 4)
- GSTA3 (glutathione S-transferase alpha 3)
- RIBC2 (RIB43A domain with coiled-coils 2)
- ZMYND10 (zinc finger MYND-type containing 10)
- FOXJ1 (forkhead box J1)
- FOXN4 (forkhead box N4)
- LRRC74B (leucine rich repeat containing 74B)
- CCNO (cyclin O)
- LRRC46 (leucine rich repeat containing 46)
- CFAP126 (cilia and flagella associated protein 126)
- CFAP45 (cilia and flagella associated protein 45)
- ERLN (endoregulin)
- SPAG8 (sperm associated antigen 8)
- TMEM31 (transmembrane protein 31)
- ROPN1L (rhophilin associated tail protein 1 like)
- SPA17 (sperm autoantigenic protein 17)
- RIBC1 (RIB43A domain with coiled-coils 1)
- RSPH1 (radial spoke head component 1)
- LRRC23 (leucine rich repeat containing 23)
- TSNAXIP1 (translin associated factor X interacting protein 1)
- MNS1 (meiosis specific nuclear structural 1)
- CROCC2 (ciliary rootlet coiled-coil, rootletin family member 2)
- DNAAF3 (dynein axonemal assembly factor 3)
- CCDC78 (coiled-coil domain containing 78)
- EFCAB10 (EF-hand calcium binding domain 10)
- ENKUR (enkurin, TRPC channel interacting protein)
- CIMAP3 (ciliary microtubule associated protein 3)
- RIIAD1 (regulatory subunit of type II PKA R-subunit domain containing 1)
- PRR29 (proline rich 29)
- SYT5 (synaptotagmin 5)
- MORN2 (MORN repeat containing 2)
- KIF19 (kinesin family member 19)
- DRC2 (dynein regulatory complex subunit 2)
- TEKT4 (tektin 4)
- CFAP144 (cilia and flagella associated protein 144)
- CCDC74A (coiled-coil domain containing 74A)
- FHAD1 (forkhead associated phosphopeptide binding domain 1)
- CATIP (ciliogenesis associated TTC17 interacting protein)
- SPATA17 (spermatogenesis associated 17)
- CCDC146 (coiled-coil domain containing 146)
- SPEF1 (sperm flagellar and cilia associated 1)
- TUBA4B (tubulin alpha 4b)
- CFAP53 (cilia and flagella associated protein 53)
- HES6 (hes family bHLH transcription factor 6)
- DYDC2 (DPY30 domain containing 2)
- LRTOMT (leucine rich transmembrane and O-methyltransferase domain containing)
- TEKT2 (tektin 2)
- UBXN10 (UBX domain protein 10)
- OMG (oligodendrocyte myelin glycoprotein)
- CCDC81 (coiled-coil domain containing 81)
- PPIL6 (peptidylprolyl isomerase like 6)
- KCNRG (potassium channel regulator)
- FAM81B (family with sequence similarity 81 member B)
- DRC12 (dynein regulatory complex subunit 12 homolog)
- CFAP99 (cilia and flagella associated protein 99)
- CFAP57 (cilia and flagella associated protein 57)
- DRC10 (dynein regulatory complex subunit 10)
- CFAP184 (cilia and flagella associated protein 184)
- EFCAB12 (EF-hand calcium binding domain 12)
- DNAI1 (dynein axonemal intermediate chain 1)
- SAXO4 (stabilizer of axonemal microtubules 4)
- TMEM231 (transmembrane protein 231)
- DLEC1 (DLEC1 cilia and flagella associated protein)
- AK8 (adenylate kinase 8)
- CDHR4 (cadherin related family member 4)
- NHLRC4 (NHL repeat containing 4)
- SPATA4 (spermatogenesis associated 4)
- MEIG1 (meiosis/spermiogenesis associated 1)
- FANK1 (fibronectin type III and ankyrin repeat domains 1)
- CAPSL (calcyphosine like)
- DNAH6 (dynein axonemal heavy chain 6)
- PACRG (parkin coregulated)
- CATSPERD (catsper channel auxiliary subunit delta)
- DNAAF1 (dynein axonemal assembly factor 1)
- SMKR1 (small lysine rich protein 1)
- CCDC17 (coiled-coil domain containing 17)
- MORN5 (MORN repeat containing 5)
- RSPH9 (radial spoke head component 9)
- DYNLRB2 (dynein light chain roadblock-type 2)
- CCDC157 (coiled-coil domain containing 157)
- RSPH4A (radial spoke head component 4A)
- CCDC40 (coiled-coil domain 40 molecular ruler complex subunit)
- CFAP74 (cilia and flagella associated protein 74)
- DCDC2B (doublecortin domain containing 2B)
- KIF9 (kinesin family member 9)
- FOXB1 (forkhead box B1)
- WNT7A (Wnt family member 7A)
- ZDHHC1 (zDHHC palmitoyltransferase 1)
- TEKT1 (tektin 1)
- IL23A (interleukin 23 subunit alpha)
- WDR54 (WD repeat domain 54)
- NEK2 (NIMA related kinase 2)
- LRRIQ1 (leucine rich repeats and IQ motif containing 1)
- HYDIN (HYDIN axonemal central pair apparatus protein)
- VWA3A (von Willebrand factor A domain containing 3A)
- AK7 (adenylate kinase 7)
